Organism: Homo sapiens
Source: Gene Ontology annotations
Aspect: biological process
Evidence codes: IDA direct assay; IEA electronic annotation; ISS sequence or structural similarity

Genes annotated directly (2):
- CCDC88C (coiled-coil and HOOK domain protein 88C): involved in, IDA PMID:30948426
- LUZP1 (leucine zipper protein 1): involved in, ISS; IEA

GO term: apical constriction
The actin-mediated process that results in the contraction of the apical end of a polarized columnar epithelial cell.
Identifier: GO:0003383
Parent terms: is a actin-mediated cell contraction; part of epithelial cell morphogenesis
